Disease: Yunis-Varon syndrome
Species: Drosophila melanogaster
Database: Alliance of Genome Resources disease annotations
Description: A syndrome characterized by skeletal defects, including cleidocranial dysplasia and digital anomalies, and severe neurologic involvement with neuronal loss. Enlarged cytoplasmic vacuoles are found in neurons, muscle, and cartilage. It is usually lethal in infancy and has material basis in homozygous or compound heterozygous mutation in the FIG4 gene on chromosome 6q21.
Identifier: DOID:0060589
Synonyms: cleidocranial dysplasia-micrognathia-absent thumbs syndrome; cleidocranial dysplasia with micrognathia, absent thumbs, and distal aphalangia; YVS
Parent terms: is a autosomal recessive disease; is a cleidocranial dysplasia; is a ectodermal dysplasia; is a syndrome; is a Micrognathism; is a Congenital Limb Deformities
Evidence codes: IEA electronic annotation

Associated genes (1):
- FIG4 (FIG4 phosphoinositide 5-phosphatase): implicated via orthology, IEA based on FIG4 (Hsa), FIG4 (Sce), Fig4 (Mmu)
